Gene set: Zymosan
Species: Homo sapiens
Database: Harmonizome dataset CTD Gene-Chemical Interactions
Link: http://ctdbase.org/detail.go?type=chem&acc=D015054
Set type: chemical
Association: gene-chemical associations by manual literature curation
Measurement: association by literature curation

Genes (111):
ALOX5, ANXA1, ASIC3, BAX, BCL2, C3, CASP3, CAT, CCL2, CCL20, CCL3, CCL7, CCR2, CD40, CD55, CD83, CD86, CFB, CLEC7A, CNTF, CSF2, CTNNB1, CXCL1, CXCL2, CXCL8,
CYBA, CYBB, CYSLTR1, ELANE, EPO, FABP4, FCGR3B, FOS, FTL, HMOX1, ICAM1, IFNG, IGF1, IL10, IL12A, IL12B, IL17A, IL1A, IL1B, IL1R2, IL2, IL23A, IL4, IL6, IRF1,
IRF2, LEP, LEPR, LTC4S, MAPK1, MAPK3, MAPK8, MIF, MMP1, MMP13, MMP2, MMP9, MPO, MYCBP2, MYD88, NCF1, NCF2, NCF4, NEFL, NFKB1, NFKBIA, NFKBIB, NFKBIE, NOS2, NOX1,
NPPA, PLA2G2A, PLA2G4A, PLA2G5, PLA2G7, PLSCR1, PPBP, PTGER4, PTGIR, PTGS1, PTGS2, PTX3, RELA, SELP, SIRPA, SLC7A11, SOCS3, SPP1, SST, STAT1, STAT3, SYK, TAC1, TACR1, TGFB1,
THBD, TLR2, TLR3, TLR4, TLR9, TNF, TNFAIP6, TNFRSF1A, TNFRSF1B, TRPV1, VEGFA
